# neurogenic-type arthrogryposis multiplex congenita-2

Organism: Xenopus tropicalis
Source: Alliance of Genome Resources disease annotations
Evidence codes: IEA electronic annotation

An arthrogryposis multiplex congenita that is characterized by congenital contractures at the elbows and knees, myopathy, absence of muscle spindles, congenital heart disease and spinal motor neuron depletion, and has material basis in autosomal recessive inheritance of homozygous mutation in the endoplasmic reticulum-golgi intermediate compartment protein 1 gene (ERGIC1) on chromosome region 5q35.

Associated genes (1):
- ergic1 (endoplasmic reticulum-golgi intermediate compartment 1): implicated via orthology, IEA based on ERGIC1 (Hsa)

Identifier: DOID:0090124
Synonyms: AMC2; AMCN; AMC, neurogenic type; arthrogryposis multiplex congenita neurogenic type; neurogenic arthrogryposis multiplex congenita; neurogenic arthrogryposis multiplex congenita 2
Parent terms: is a arthrogryposis multiplex congenita
